# cfos

Organism: Homo sapiens
Source: Harmonizome dataset GeneRIF Biological Term Annotations
Set type: biological term
Association: gene-biological term associations from literature-supported statements describing functions of genes
Measurement: association by literature curation

Genes (135):
ABCB1 APP ATF2 AURKA BMX CCL2 CCND1 CCNE1 CDK12 CDKN1A COL1A1 CREB1 CREM CRTC1 CTR9 CXCL12 CXCL8 CXCR6 CYP17A1 CYP19A1 EGFR EGR1 ELAVL1 ELK1 ELK3
ERBB2 ESR1 FAS FGF2 FGFR1 FOS FOSL1 GJA1 GPER1 GPR146 GPS1 H3C7 HNRNPR HSD3B2 HSF1 HSF2 HSP90AA1 HSPB1 ICAM1 ID1 IGF1R IGFBP6 IL10 IL1B IL1R1
IL2 IL27 INS ITGA2 JUN JUNB JUND KAT2B LAMTOR5 LMNA MAP2K1 MAP2K4 MAP3K11 MAP3K8 MAPK1 MAPK11 MAPK14 MAPK3 MAPK7 MAPK8 MAPK9 MCL1 MIR101-2 MIR139 MIR155
MIR490 MIRLET7A1 MITF MMP1 MMP13 MMP3 MMP9 MRTFA MYC NCOR2 NF1 NFATC4 NFKB1 NGF NOS2 NOTCH2 NR5A1 NR5A2 NTRK2 PADI4 PARP1 PDGFA PDGFRA PIN1 PPARD
PRKCA PRKCI PRKCZ PRKRA PTGS2 PTP4A3 PTPN2 RAC1 RARB RELA RPS6KA5 RXRA SERPINE1 SFN SLC6A2 SLC6A3 SMARCB1 SP3 SRC SRF STAR STAT1 STAT3 TFF1 TGFA
TGFB1 TGFB1I1 TNFSF11 TNFSF13B TP53 TP73 UBR1 USF2 VAV1 VEGFA
